corneal stroma
Danio rerio, ZFIN single-gene phenotypes, by affected structure or process

Portion of tissue that is located basal to Bowman's layer and distal to Descemet's membrane and is comprised largely of connective tissue.

Identifier: ZFA:0001685
Parent terms: is a anatomical entity; is a portion of tissue; part of cornea
Aspect: zebrafish anatomy

Genes whose perturbation gives this phenotype (14):
- pals1a (protein associated with LIN7 1, MAGUK p55 family member a): (disorganized) pals1a<m227/m227> ZDB-PUB-100910-13
- pitx2 (paired-like homeodomain 2): (irregular thickness) pitx2<mw709/mw709> ZDB-PUB-180306-7; (morphology) pitx2<mw709/mw709> ZDB-PUB-180306-7; (disorganized) pitx2<mw709/mw709> ZDB-PUB-180306-7; 5 more
- crb2a (crumbs cell polarity complex component 2a): (disorganized) crb2a<m289/m289> ZDB-PUB-100910-13
- znf469 (zinc finger protein 469): (decreased thickness) znf469<zju237/zju237> ZDB-PUB-230601-37
- surf1 (SURF1 cytochrome c oxidase assembly factor): (increased thickness) surf1<cri1/cri1> ZDB-PUB-230217-33
- chst6 (carbohydrate sulfotransferase 6): (absent) chst6<ibg3/ibg3> (AB) ZDB-PUB-241207-2; (posterior region degenerate) chst6<ibg1/ibg1> (AB) ZDB-PUB-241207-2; (condensed) chst6<ibg1/ibg1> (AB) ZDB-PUB-241207-2; 13 more
- lum (lumican): (supramolecular fiber increased diameter) WT + MO1-lum ZDB-PUB-100621-26
- ctns (cystinosin, lysosomal cystine transporter): (increased thickness) ctns<sa14661/sa14661> (AB) ZDB-PUB-210911-11
- epb41l5 (erythrocyte membrane protein band 4.1 like 5): (disorganized) epb41l5<b781/b781> ZDB-PUB-100910-13
- prkci (protein kinase C, iota): (disorganized) prkci<m567/m567> ZDB-PUB-100910-13
- mab21l1 (mab-21-like 1): (decreased thickness) mab21l1<mw714/mw714> ZDB-PUB-210212-8
- cdh2 (cadherin 2, type 1, N-cadherin (neuronal)): (disorganized) cdh2<m117/m117> ZDB-PUB-100910-13
- crb2b (crumbs cell polarity complex component 2b): (keratinocyte increased amount) crb2b<cbg16/cbg16> ZDB-PUB-200129-5
- cpamd8 (C3 and PZP like alpha-2-macroglobulin domain containing 8): (fibrillar collagen trimer irregular spatial pattern) WT + CRISPR4-cpamd8 + CRISPR5-cpamd8 ZDB-PUB-200422-75; (complex of collagen trimers disorganized) WT + CRISPR4-cpamd8 + CRISPR5-cpamd8 ZDB-PUB-200422-75; (fibrillar collagen trimer irregular spatial pattern) WT + CRISPR2-cpamd8 + CRISPR3-cpamd8 ZDB-PUB-200422-75; 1 more
